# FOXI2 (forkhead box I2)

Organism: Homo sapiens
Source: ChEA3 tissue library, osteoblast
Content: genes co-expressed with the factor in samples of this tissue

Co-expressed genes (300):
RP4-576H24.2, IL10, RP13-643D4.1, CES3, CTD-2022H16.1, MTND4P11, ZNF831, TMC8, TMEM225, CTD-2521M24.4, DNAH9, MUC3A, USP17L11, IGHV3OR16-13, GPR142, GPX5, CLEC4M, RP11-432M8.2, RP11-432M8.5, KB-1562D12.2, RP11-568G20.2, IZUMO2, RP11-398A8.1, DDX25, DLGAP3,
CTB-88F18.2, USP17L22, CRYGB, RP11-688D15.2, AC073333.1, TAAR8, VAV1, RP11-204E4.4, ADAM20P3, KRT8P19, LCE2C, ASGR2, PGBP, EPHA10, IQCF4P, SIGLEC20P, SPATS1, TCEAL4P1, SRRM4, MUC22, DNAH2, GOLGA6L2, DUX4L17, PADI6, MARK2P11,
NOS2P1, RP11-451H23.2, FAM231C, ABC7-481722F1.1, AC004006.2, AC005626.3, AC007568.1, AC010518.3, AC011233.2, AC011515.2, AC012497.2, AC068831.12, AC073143.1, AC092646.1, AC093698.4, AC103563.7, AC104843.4, AC105443.2, AC113618.2, AC114755.2, AC130464.1, AC134915.1, AC144838.3, ACTR3BP3, ADAM6,
AF003529.2, AF238378.7, AGGF1P7, AL133247.3, AL591704.9, AP000350.7, AP000351.4, AP000563.2, AP000641.1, AP000648.6, APOBEC1, ARL2BPP7, ATP5MC1P1, BIRC8, BMI1P1, BNIP3P31, BTF3P15, C1QBPP1, C1QL1P1, CABP2, CARTPT, CATSPER4, CCT4P1, CEACAM4, CEACAMP3,
CH17-118O6.4, CH17-223I5.1, CLEC6A, CLRN2, CMB9-14B22.1, CNOT7P2, CT45A2, CT45A8, CTA-150C2.20, CTB-23I7.2, CTB-31C7.3, CTBP2P1, CTC-360J11.6, CTC-447K7.1, CTC-499B15.1, CTD-2014N11.2, CTD-2017D15.1, CTD-2151A2.3, CTD-2267G17.2, CTD-2343P13.1, CTD-2355J17.2, CTHRC1P1, CUL4AP1, CYCSP44, CYP2AC1P,
CYP4F10P, DEFA4, DEFB121, EIF5P2, ELK2AP, ELL2P2, EXOGP1, FABP3P2, FAM166AP7, FCF1P6, FGF3, FGFR3P5, FOXR2, FTH1P14, FXYD6P2, GAPDHP26, GEMIN8P2, GHC-1077H7.2, GP9, MAS1LP2, GS1-164F24.1, GS1-388B5.6, GS1-466O4.2, GU182343.1, GU182353.1,
HIGD1AP10, HIGD1AP15, HINT2P1, H2BC1, H2BC2P, HMGB1P15, HMGB1P32, HMGB3P19, HMGN2P21, HNRNPMP2, HOMER2P2, HSPA8P17, HSPE1P24, IFNL2, IGHEP1, IGHV1-24, IGHV3-13, IGHV3-20, IGHV3-33-2, IGHV3-36, IGHV3-53, IGHV3-71, IGHV4-4, IGHV4-61, IGHV7-27,
IGHVII-1-1, IGHVII-33-1, IGHVII-44-2, IGHVII-60-1, IGHVIII-2-1, IGHVIII-25-1, IGHVIII-67-3, IGKV1D-16, IGKV1D-32, IGKV1OR2-118, IGKV2-18, IGKV2-19, IGKV2-30, IGKV2-38, IGKV2D-29, IGKV2OR2-2, IGKV2OR2-7, IGKV2OR2-7D, IGKV2OR2-8, IGKV3-31, IGKV3D-11, IGKV3D-25, IGKV3OR2-5, IGKV5-2, IGKV6D-41,
IGLJ5, IGLV1-40, IGLV3-13, IGLV3-24, IGLV3-30, IGLV3-31, IGLV7-35, IGLV7-43, JKAMPP1, KB-1247B1.1, KB-288A10.17, KRT128P, KRT8P30, KRTAP10-13P, KRTAP21-3, KRTAP24-1, KRTAP3-4P, KRTAP5-14P, KRTAP9-2, KSR1P1, LARP7P4, LCE1A, LIPT1P1, LL0XNC01-177E8.2, LL22NC03-23C6.15,
LL22NC03-48A11.14, LSM6P2, LYPLA1P1, MAGEB16, MAGEB5, MAS1L, MED15P3, MED28P8, MTCO1P17, MTCO2P29, MTCO2P5, MTND2P23, MTND3P9, NEFMP1, NIP7P1, NIPA2P2, NPBWR2, NUP58P1, OBP2B, OR10AK1P, OR10D4P, OR10H4, OR10S1, OR11K2P, OR12D1,
OR13C8, OR1D5, OR1S1, OR2B4P, OR2G1P, OR2H1, OR2H5P, OR2L8, OR3A4P, OR4A46P, OR4C9P, OR4E2, OR4K16P, OR51A9P, OR51F3P, OR52N5, OR5AN1, OR5AR1, OR5G4P, OR5M14P, OR5T2, OR6C3, OR6C6, OR6C68, OR6C71P,
OR6K2, OR6M3P, OR6P1, OR7E10P, OR7E140P, OR7G2, OR8C1P, OR8H1, OR8I4P, OR9G2P, OR9G3P, OR9I1, OR9K1P, OR9R1P, PABPC1L2B, PCNAP4, PEBP1P3, PGLYRP3, PHOX2B, PIGCP2, POLR2LP1, PRAMEF32P, PRAMEF5, PRM2, PSMB7P1
